Organism: Dictyostelium discoideum
Source: Gene Ontology annotations
Aspect: biological process
Evidence codes: IBA biological aspect of ancestor

Genes annotated directly (2):
- DDB_G0268194 (dCTP deaminase): involved in, IBA
- DDB_G0293580 (dCTP deaminase): involved in, IBA

GO term: nucleobase-containing small molecule interconversion
The chemical reactions and pathways by which a nucleobase, nucleoside or nucleotide small molecule is synthesized from another nucleobase, nucleoside or nucleotide small molecule.
Identifier: GO:0015949
Parent terms: is a nucleobase-containing small molecule metabolic process
